Organism: Homo sapiens
Source: Harmonizome dataset GO Molecular Function Annotations 2025
Set type: molecular function
Association: gene-molecular function associations from curated gene annotations
Measurement: association by literature curation

Genes (7):
UCK2, TK2, UCKL1, DCK, UCK1, AK1, CMPK1

Gene set: nucleoside kinase activity
Catalysis of the reaction: ATP + nucleoside = ADP + nucleoside monophosphate. (Gene Ontology, GO_0019206)
Link: http://amigo.geneontology.org/amigo/term/GO:0019206
